# PMC5189935-pmed.1002201.s013.xlsx-HR HER2- Amplification-3Q26 2 ERBB2

Organism: Homo sapiens
Source: Enrichr library Rummagene kinases
Set type: gene sets mined from supplementary tables of open-access papers
Resource: https://rummagene.com/

Genes (12):
OTOL1 ACTRT3 BCHE MECOM SLITRK3 GOLIM4 SI SERPINI2 WDR49 PDCD10 SERPINI1 ZBBX

Study: PMC5189935
